Organism: Homo sapiens
Source: Rat Genome Database disease ontology annotations
Evidence codes: EXP inferred from experiment; IAGP association of genotype and phenotype; IEP expression pattern; ISS sequence or structural similarity

Genes annotated directly (17):
- CD19 (CD19 molecule): EXP from CTD PMID:16672701
- CD40LG (CD40 ligand): IAGP from ClinVar PMID:25741868
- DCLRE1C (DNA cross-link repair 1C): IAGP PMID:26476407
- FCGR2A (Fc gamma receptor IIa): IEP PMID:17900300
- HLA-DQB1 (major histocompatibility complex, class II, DQ beta 1): IAGP PMID:10361244
- ICOS (inducible T cell costimulator): EXP from CTD; ISS from MouseDO
- IKBKG (inhibitor of nuclear factor kappa B kinase regulatory subunit gamma): IAGP from ClinVar PMID:15229184
- IL21R (interleukin 21 receptor): IAGP PMID:18254984
- MBL2 (mannose binding lectin 2): IAGP PMID:10652157
- NFKB1 (nuclear factor kappa B subunit 1): EXP from CTD; IAGP from ClinVar PMID:25741868
- NFKB2 (nuclear factor kappa B subunit 2): EXP from CTD; ISS from MouseDO
- PECAM1 (platelet and endothelial cell adhesion molecule 1): IEP PMID:22697005
- RAG2 (recombination activating 2): IAGP from ClinVar PMID:25741868
- TNFRSF13B (TNF receptor superfamily member 13B): EXP from CTD; IAGP from ClinVar PMID:16007086; IAGP from ClinVar PMID:16007087; 1 more
- TNFSF12 (TNF superfamily member 12): IAGP from ClinVar PMID:25741868
- TNFSF12-TNFSF13 (TNFSF12-TNFSF13 readthrough): IAGP from ClinVar PMID:25741868; IAGP from ClinVar PMID:28492532
- TTC7A (tetratricopeptide repeat domain 7A): IAGP from ClinVar PMID:17576681; IAGP from ClinVar PMID:25741868

Genes annotated directly: EXP from CTD (6):
CD81, CR2, IKZF1, IL21, MS4A1, TNFRSF13C

Further genes annotated to more specific terms (11):
- LRBA (LPS responsive beige-like anchor protein)
- RHOG (ras homolog family member G)
- IRF2BP2 (interferon regulatory factor 2 binding protein 2)
- RET (ret proto-oncogene)
- PRKCD (protein kinase C delta)
- NFKBID (NFKB inhibitor delta)
- PIK3CA (phosphatidylinositol-4,5-bisphosphate 3-kinase catalytic subunit alpha)
- CRB2 (crumbs cell polarity complex component 2)
- MYO9A (myosin IXA)
- SASH3 (SAM and SH3 domain containing 3)
- SEC61A1 (SEC61 translocon subunit alpha 1)

Disease: common variable immunodeficiency
An agammaglobulinemia that is characterized by low Ig levels with phenotypically normal B cells that can proliferate but do not develop into Ig-producing cells and that results in insufficient production of antibodies needed to respond to exposure of pathogens.
Identifier: DOID:12177
Synonyms: acquired agammaglobulinemia; acquired hypogammaglobulinemia; common variable agammaglobulinemia; common variable hypogammaglobulinemia; common variable immune deficiency; common variable immunodeficiencies
Parent terms: is a agammaglobulinemia
Child terms with annotated genes: common variable immunodeficiency 1 (3); common variable immunodeficiency 2 (2); common variable immunodeficiency 3 (1); common variable immunodeficiency 4 (1); common variable immunodeficiency 5 (1); common variable immunodeficiency 6 (1); common variable immunodeficiency 7 (2); common variable immunodeficiency 8 (1); common variable immunodeficiency 10 (2); common variable immunodeficiency 11 (1); common variable immunodeficiency 12 (2); common variable immunodeficiency 13 (1); common variable immunodeficiency 14 (1); autoimmune lymphoproliferative syndrome type 3 (1); Common Variable Immunodeficiency 15 (6)
